Satb1 (special AT-rich sequence binding protein 1) (part 4 of 4)
Mus musculus, TFLink, small- and large-scale evidence

Targets, continued:
Slc10a7, Slc11a1, Slc11a2, Slc12a2, Slc12a4, Slc12a6, Slc12a7, Slc12a8, Slc12a9, Slc13a1, Slc14a1, Slc15a3, Slc15a4, Slc16a1, Slc16a10, Slc16a11, Slc16a13, Slc16a14, Slc16a3, Slc16a5, Slc16a6, Slc17a5, Slc19a1, Slc19a2, Slc1a1,
Slc1a2, Slc1a4, Slc1a5, Slc20a1, Slc20a2, Slc22a15, Slc22a17, Slc22a23, Slc22a4, Slc22a5, Slc23a1, Slc23a2, Slc23a4, Slc25a1, Slc25a11, Slc25a12, Slc25a13, Slc25a14, Slc25a15, Slc25a16, Slc25a17, Slc25a19, Slc25a20, Slc25a22, Slc25a23,
Slc25a24, Slc25a25, Slc25a26, Slc25a27, Slc25a28, Slc25a29, Slc25a3, Slc25a30, Slc25a32, Slc25a33, Slc25a35, Slc25a36, Slc25a38, Slc25a39, Slc25a4, Slc25a40, Slc25a42, Slc25a44, Slc25a45, Slc25a46, Slc25a5, Slc25a51, Slc25a53, Slc26a11, Slc26a2,
Slc26a6, Slc26a8, Slc27a2, Slc27a4, Slc27a6, Slc28a2, Slc29a1, Slc29a2, Slc29a3, Slc2a1, Slc2a3, Slc2a4, Slc2a5, Slc2a8, Slc2a9, Slc30a1, Slc30a3, Slc30a5, Slc30a6, Slc30a7, Slc30a9, Slc31a1, Slc31a2, Slc33a1, Slc33a2,
Slc34a3, Slc35a1, Slc35a3, Slc35a4, Slc35a5, Slc35b1, Slc35b2, Slc35b3, Slc35b4, Slc35c1, Slc35d1, Slc35d2, Slc35d3, Slc35e1, Slc35e2, Slc35e3, Slc35f2, Slc35f5, Slc35f6, Slc35g1, Slc35g3, Slc35h1, Slc36a1, Slc36a4, Slc37a1,
Slc37a2, Slc37a3, Slc38a1, Slc38a10, Slc38a12, Slc38a2, Slc38a6, Slc38a7, Slc38a9, Slc39a1, Slc39a10, Slc39a11, Slc39a13, Slc39a14, Slc39a2, Slc39a3, Slc39a4, Slc39a5, Slc39a6, Slc39a7, Slc39a8, Slc39a9, Slc3a2, Slc41a1, Slc41a3,
Slc43a1, Slc43a2, Slc43a3, Slc44a1, Slc45a3, Slc45a4, Slc46a1, Slc46a3, Slc48a1, Slc49a4, Slc4a10, Slc4a11, Slc4a1ap, Slc4a2, Slc4a7, Slc4a8, Slc50a1, Slc52a2, Slc52a3, Slc5a3, Slc5a6, Slc5a9, Slc60a1, Slc60a2a, Slc60a2b,
Slc60a2c, Slc61a1, Slc66a1, Slc66a2, Slc66a3, Slc67a2, Slc68a2, Slc6a19, Slc6a21, Slc6a4, Slc6a6, Slc71a2, Slc72a1, Slc75a1, Slc7a1, Slc7a11, Slc7a5, Slc7a6, Slc7a6os, Slc7a7, Slc7a8, Slc8b1, Slc9a1, Slc9a4, Slc9a5,
Slc9a6, Slc9a7, Slc9a8, Slc9a9, Slc9b1, Slc9b2, Slc9d1, Slco1a5, Slco1a6, Slco3a1, Slco4a1, Slf1, Slf2, Slfn1, Slfn2, Slfn3, Slfn5, Slfn8, Slfn9, Slirp, Slit2, Slk, Slmap, Slpi, Sltm,
Slu7, Slx1b, Slx4, Slx4ip, Slx9, Smad1, Smad2, Smad3, Smad4, Smad5, Smad6, Smad7, Smagp, Smap1, Smap2, Smarca4, Smarca5, Smarcad1, Smarcal1, Smarcb1, Smarcc1, Smarcc2, Smarcd1, Smarcd2, Smarcd3,
Smarce1, Smc1a, Smc2, Smc3, Smc4, Smc5, Smc6, Smchd1, Smcr8, Smdt1, Smg1, Smg5, Smg6, Smg7, Smg8, Smg9, Smim10l1, Smim11, Smim12, Smim13, Smim14, Smim15, Smim19, Smim20, Smim24,
Smim26, Smim29, Smim3, Smim30, Smim33, Smim5, Smim7, Smim8, Smn1, Smndc1, Smo, Smox, Smpd1, Smpd2, Smpd3, Smpd4, Smpd5, Smpdl3b, Sms, Smtn, Smu1, Smurf1, Smurf2, Smyd1, Smyd2,
Smyd3, Smyd4, Smyd5, Snai1, Snai3, Snap23, Snap29, Snap47, Snapc1, Snapc2, Snapc3, Snapc4, Snapc5, Snapin, Snd1, Snf8, Snhg16, Snip1, Snn, Snrk, Snrnp200, Snrnp25, Snrnp27, Snrnp35, Snrnp40,
Snrnp48, Snrnp70, Snrpa, Snrpa1, Snrpb, Snrpb2, Snrpc, Snrpd1, Snrpd2, Snrpd3, Snrpe, Snrpf, Snrpg, Snta1, Sntb2, Snu13, Snupn, Snw1, Snx1, Snx11, Snx12, Snx13, Snx14, Snx15, Snx16,
Snx17, Snx18, Snx19, Snx2, Snx20, Snx21, Snx25, Snx27, Snx29, Snx3, Snx30, Snx32, Snx33, Snx4, Snx5, Snx6, Snx8, Soat1, Soat2, Socs1, Socs2, Socs3, Socs4, Socs5, Socs6,
Socs7, Sod1, Sod2, Son, Sorcs2, Sord, Sorl1, Sort1, Sos1, Sos2, Sowahc, Sox12, Sox13, Sox17, Sox21, Sox4, Sox5, Sox6, Sp1, Sp100, Sp110, Sp140, Sp2, Sp3, Sp4,
Sp8, Sp9, Spa17, Spaca6, Spag1, Spag16, Spag4, Spag5, Spag6, Spag7, Spag9, Spart, Spast, Spata1, Spata13, Spata17, Spata18, Spata2, Spata24, Spata2l, Spata3, Spata31d1e, Spata32, Spata33, Spata6,
Spata6l, Spata7, Spats1, Spats2, Spats2l, Spc24, Spc25, Spcs1, Spcs2, Spcs3, Spdl1, Spdya, Spdye4b, Specc1, Specc1l, Spef1l, Spef2, Spg11, Spg21, Spg7, Sphk2, Spi1, Spic, Spice1, Spidr,
Spin2c, Spindoc, Spink10, Spink2, Spink4, Spint1, Spint2, Spint3, Spire2, Spmap2, Spmip1, Spmip2, Spmip7, Spn, Spns1, Spns3, Spo11, Spock2, Spon1, Spop, Spopl, Spout1, Spp1, Sppl2a, Sppl2b,
Sppl3, Spr, Spred1, Spred2, Spred3, Spring1, Sprtn, Spry1, Spry2, Spry4, Spryd3, Spryd4, Spryd7, Spsb1, Spsb3, Spsb4, Sptan1, Sptb, Sptbn1, Sptbn4, Sptlc1, Sptlc2, Sptssa, Spty2d1, Sqle,
Sqor, Sra1, Srbd1, Srcap, Srcin1, Srd5a1, Srd5a3, Srebf1, Srebf2, Srek1ip1, Srf, Srfbp1, Srgap1, Srgap2, Srgap3, Srgn, Sri, Srl, Srm, Srp14, Srp19, Srp68, Srp72, Srp9, Srpk1,
Srpk2, Srpra, Srprb, Srr, Srrd, Srrm1, Srrm2, Srrm3, Srrt, Srsf1, Srsf10, Srsf11, Srsf2, Srsf3, Srsf4, Srsf5, Srsf6, Srsf7, Srsf9, Ss18, Ss18l2, Ssb, Ssbp1, Ssbp2, Ssbp3,
Ssbp4, Ssc4d, Ssh2, Ssmem1, Ssna1, Ssr1, Ssr2, Ssr3, Ssr4, Ssrp1, Sstr2, Ssu72, Ssx2ip, St13, St14, St3gal2, St3gal3, St3gal4, St3gal5, St3gal6, St6gal1, St6galnac3, St6galnac4, St6galnac6, St7,
St7l, St8sia1, St8sia4, St8sia6, Stac3, Stag1, Stag2, Stag3, Stam, Stam2, Stambp, Stambpl1, Stap1, Stard10, Stard13, Stard3, Stard3nl, Stard4, Stard5, Stard6, Stard7, Stard9, Stat3, Stat5a, Stat5b,
Stat6, Stau1, Stau2, Stc1, Stc2, Steap3, Stfa2l1, Stil, Stim1, Stim2, Sting1, Stip1, Stk10, Stk11, Stk11ip, Stk16, Stk17b, Stk24, Stk25, Stk26, Stk3, Stk32c, Stk35, Stk36, Stk38,
Stk38l, Stk39, Stk4, Stk40, Stkld1, Stmn1, Stmnd1, Stn1, Stom, Stoml1, Stoml2, Ston1, Ston2, Stox1, Stpg1, Stpg2, Stra6, Strada, Stradb, Strap, Strbp, Strip1, Strip2, Strn3, Strn4,
Stt3a, Stt3b, Stub1, Stum, Stx11, Stx12, Stx16, Stx17, Stx18, Stx1a, Stx2, Stx3, Stx4a, Stx5a, Stx6, Stx7, Stx8, Stxbp1, Stxbp2, Stxbp3, Stxbp4, Stxbp5, Stxbp5l, Styk1, Styx,
Styxl1, Sub1, Sucla2, Suclg1, Suclg2, Suco, Suds3, Sufu, Sugct, Sugp1, Sugp2, Sugt1, Sult2b1, Sumf1, Sumf2, Sumo1, Sumo2, Sumo3, Sun1, Sun2, Suox, Supt16, Supt20, Supt3, Supt4a,
Supt5, Supt6, Supt7l, Supv3l1, Surf1, Surf2, Surf4, Surf6, Susd1, Susd3, Susd4, Susd6, Suv39h1, Suv39h2, Suz12, Sv2a, Sv2c, Svbp, Svil, Swap70, Swi5, Swsap1, Swt1, Syap1, Sybu,
Syce2, Syde1, Syde2, Syf2, Syk, Sympk, Syn1, Syn3, Syncrip, Syne1, Syne2, Syne3, Syne4, Syngap1, Syngr1, Syngr2, Syngr4, Synj1, Synj2, Synj2bp, Synm, Synpo, Synrg, Syp, Sypl1,
Sys1, Syt11, Syt13, Syt14, Syt2, Syt3, Syt6, Syt8, Sytl1, Sytl2, Sytl3, Syvn1, Szrd1, Szt2, Tab1, Tab2, Tab3, Tac4, Tacc1, Tacc2, Tacc3, Taco1, Tada1, Tada2a, Tada2b,
Tada3, Taf1, Taf10, Taf11, Taf12, Taf13, Taf15, Taf1a, Taf1b, Taf1c, Taf1d, Taf3, Taf4, Taf4b, Taf5, Taf5l, Taf6, Taf6l, Taf7, Taf8, Taf9, Tafa2, Tafa3, Tagap, Tagln2,
Tagln3, Taldo1, Tamalin, Tamm41, Tanc1, Tanc2, Tango2, Tango6, Tank, Taok1, Taok2, Taok3, Tap1, Tap2, Tapbp, Tapbpl, Tapt1, Tarbp1, Tarbp2, Tardbp, Tars1, Tars2, Tars3, Tas1r1, Tas2r40,
Tasl2, Tasor, Tasor2, Tasp1, Tatdn1, Tatdn2, Tatdn3, Tax1bp1, Tax1bp3, Taz, Tbc1d1, Tbc1d10a, Tbc1d10b, Tbc1d10c, Tbc1d13, Tbc1d14, Tbc1d15, Tbc1d16, Tbc1d17, Tbc1d19, Tbc1d2, Tbc1d20, Tbc1d22a, Tbc1d22b, Tbc1d23,
Tbc1d25, Tbc1d2b, Tbc1d31, Tbc1d32, Tbc1d4, Tbc1d5, Tbc1d7, Tbc1d8, Tbc1d8b, Tbc1d9b, Tbca, Tbcb, Tbcc, Tbccd1, Tbcd, Tbce, Tbcel, Tbck, Tbk1, Tbkbp1, Tbl1x, Tbl1xr1, Tbl2, Tbl3, Tbp,
Tbpl1, Tbr1, Tbrg1, Tbrg4, Tbx19, Tbx21, Tbxas1, Tcaf2, Tcaim, Tcam1, Tcea1, Tcea2, Tceal9, Tceanc, Tceanc2, Tcerg1, Tcf12, Tcf19, Tcf20, Tcf25, Tcf3, Tcf4, Tcf7, Tcf7l2, Tchp,
Tcirg1, Tcn2, Tcof1, Tcp1, Tcp11, Tcp11l2, Tcta, Tcte2, Tctn1, Tctn3, Tdg, Tdp1, Tdp2, Tdrd3, Tdrd5, Tdrd7, Tdrkh, Tead3, Tec, Tecpr1, Tecpr2, Tecr, Tedc1, Tedc2, Teddm2,
Tef, Tefm, Telo2, Ten1, Tent2, Tent4a, Tent4b, Tent5b, Tent5c, Tent5d, Tep1, Tepsin, Terb1, Terb2, Terf1, Terf2, Terf2ip, Tert, Tesc, Tesk1, Tesk2, Tesmin, Tespa1, Tet1, Tet2,
Tet3, Tex10, Tex14, Tex15, Tex2, Tex22, Tex26, Tex261, Tex264, Tex30, Tex44, Tex50, Tex9, Tfam, Tfap2c, Tfap4, Tfb1m, Tfb2m, Tfcp2, Tfdp1, Tfdp2, Tfe3, Tfeb, Tfec, Tff3,
Tfg, Tfip11, Tfpi, Tfpt, Tfrc, Tg, Tgds, Tgfb1, Tgfb1i1, Tgfb3, Tgfbr1, Tgfbr2, Tgfbr3, Tgfbrap1, Tgif1, Tgif2, Tgm2, Tgs1, Tgtp1, Tgtp2, Tha1, Thada, Thap1, Thap11, Thap12,
Thap2, Thap3, Thap4, Thap7, Thbs3, Them4, Them5, Them6, Themis, Thg1l, Thnsl1, Thoc1, Thoc2, Thoc2l, Thoc3, Thoc6, Thoc7, Thop1, Thra, Thrap3, Thrb, Thsd1, Thsd7b, Thtpa, Thumpd1,
Thumpd2, Thumpd3, Thy1, Thyn1, Tia1, Tial1, Tiam1, Ticam1, Ticam2, Ticrr, Tifab, Tigar, Tigd2, Tigd3, Tigd5, Tigit, Timcc, Timeless, Timm10, Timm10b, Timm13, Timm17a, Timm17b, Timm21, Timm22,
Timm23, Timm44, Timm50, Timm8b, Timm9, Timmdc1, Timp2, Tinag, Tinf2, Tiparp, Tipin, Tiprl, Tirap, Tjp2, Tjp3, Tk1, Tk2, Tkt, Tlcd1, Tlcd2, Tlcd3a, Tlcd4, Tle1, Tle2, Tle3,
Tle4, Tle5, Tle6, Tlk1, Tlk2, Tll1, Tln1, Tlnrd1, Tlr1, Tlr12, Tlr4, Tlr6, Tlr7, Tlr8, Tlr9, Tm2d1, Tm2d2, Tm2d3, Tm4sf5, Tm6sf1, Tm7sf2, Tm7sf3, Tm9sf1, Tm9sf2, Tm9sf3,
Tm9sf4, Tma16, Tma7, Tmbim1, Tmbim4, Tmbim6, Tmc3, Tmc4, Tmc5, Tmc6, Tmc7, Tmc8, Tmcc1, Tmcc2, Tmcc3, Tmco1, Tmco4, Tmco6, Tmed1, Tmed10, Tmed2, Tmed3, Tmed4, Tmed5, Tmed7,
Tmed8, Tmed9, Tmem101, Tmem106a, Tmem106b, Tmem106c, Tmem107, Tmem108, Tmem109, Tmem11, Tmem115, Tmem116, Tmem120a, Tmem120b, Tmem121, Tmem123, Tmem126a, Tmem126b, Tmem127, Tmem128, Tmem129, Tmem131, Tmem131l, Tmem135, Tmem138,
Tmem140, Tmem143, Tmem144, Tmem147, Tmem14a, Tmem14c, Tmem150a, Tmem150b, Tmem151a, Tmem151b, Tmem154, Tmem156, Tmem160, Tmem161a, Tmem161b, Tmem163, Tmem164, Tmem165, Tmem167, Tmem167b, Tmem168, Tmem169, Tmem170, Tmem170b, Tmem175,
Tmem176a, Tmem176b, Tmem177, Tmem179b, Tmem18, Tmem183a, Tmem184b, Tmem184c, Tmem185a, Tmem186, Tmem19, Tmem191, Tmem192, Tmem198, Tmem198b, Tmem201, Tmem203, Tmem208, Tmem209, Tmem214, Tmem216, Tmem217, Tmem218, Tmem219, Tmem220,
Tmem221, Tmem222, Tmem223, Tmem229b, Tmem230, Tmem231, Tmem232, Tmem234, Tmem237, Tmem240, Tmem242, Tmem243, Tmem245, Tmem248, Tmem25, Tmem253, Tmem256, Tmem258, Tmem259, Tmem260, Tmem263, Tmem266, Tmem267, Tmem268, Tmem270,
Tmem273, Tmem33, Tmem35a, Tmem35b, Tmem38b, Tmem39a, Tmem39b, Tmem40, Tmem41a, Tmem41b, Tmem42, Tmem43, Tmem44, Tmem45a, Tmem50a, Tmem50b, Tmem53, Tmem59, Tmem60, Tmem62, Tmem63a, Tmem63b, Tmem64, Tmem65, Tmem67,
Tmem68, Tmem69, Tmem70, Tmem71, Tmem79, Tmem80, Tmem82, Tmem86a, Tmem86b, Tmem87a, Tmem87b, Tmem8b, Tmem9, Tmem94, Tmem97, Tmem9b, Tmf1, Tmie, Tmigd3, Tmod1, Tmod3, Tmpo, Tmppe, Tmprss4, Tmsb10,
Tmsb4x, Tmt1a, Tmt1b, Tmtc2, Tmtc3, Tmtc4, Tmub1, Tmub2, Tmx1, Tmx2, Tmx3, Tmx4, Tnf, Tnfaip1, Tnfaip2, Tnfaip3, Tnfaip8, Tnfaip8l1, Tnfaip8l2, Tnfrsf12a, Tnfrsf13b, Tnfrsf13c, Tnfrsf14, Tnfrsf18, Tnfrsf19,
Tnfrsf1a, Tnfrsf1b, Tnfrsf21, Tnfrsf22, Tnfrsf23, Tnfrsf26, Tnfrsf4, Tnfrsf8, Tnfrsf9, Tnfsf10, Tnfsf11, Tnfsf14, Tnfsf4, Tnfsf8, Tnfsf9, Tnik, Tnip1, Tnip2, Tnip3, Tnk1, Tnk2, Tnks, Tnks2, Tnni1, Tnni2,
Tnni3, Tnnt1, Tnpo1, Tnpo2, Tnpo3, Tnr, Tnrc18, Tnrc6a, Tnrc6b, Tnrc6c, Tns1, Tns3, Tob1, Tob2, Toe1, Togaram1, Togaram2, Tollip, Tom1, Tom1l1, Tom1l2, Tomm20, Tomm22, Tomm34, Tomm40,
Tomm40l, Tomm5, Tomm6, Tomm7, Tomm70a, Top1, Top1mt, Top2a, Top2b, Top3a, Top3b, Topbp1, Tor1a, Tor1aip1, Tor1aip2, Tor1b, Tor2a, Tor3a, Tor4a, Tox, Tox2, Tox3, Tox4, Tpcn1, Tpcn2,
Tpd52, Tpd52l2, Tpgs1, Tpgs2, Tph2, Tpi1, Tpk1, Tpm1, Tpm2, Tpm3, Tpmt, Tpp1, Tpp2, Tppp, Tppp3, Tpr, Tpra1, Tprg1l, Tprkb, Tprn, Tpst1, Tpst2, Tpt1, Tpx2, Tra2a,
Tra2b, Trabd, Trac, Tradd, Traf1, Traf2, Traf3, Traf3ip2, Traf3ip3, Traf4, Traf5, Traf6, Trafd1, Traip, Traj12, Traj19, Traj2, Traj20, Traj21, Traj22, Traj25, Traj26, Traj3, Traj30, Traj31,
Traj32, Traj33, Traj34, Traj35, Traj37, Traj39, Traj4, Traj40, Traj41, Traj42, Traj43, Traj49, Traj5, Traj52, Traj58, Traj6, Traj7, Traj9, Trak2, Tram1, Tram2, Trap1, Trappc1, Trappc10, Trappc11,
Trappc12, Trappc13, Trappc14, Trappc2, Trappc2b, Trappc2l, Trappc3, Trappc3l, Trappc5, Trappc6a, Trappc6b, Trappc8, Trappc9, Trat1, Trav1, Trav10d, Trav10n, Trav12-1, Trav12-3, Trav13-5, Trav13n-4, Trav14-1, Trav14-2, Trav14-3, Trav14n-3,
Trav15-1-dv6-1, Trav15-2-dv6-2, Trav15d-2-dv6d-2, Trav16, Trav16n, Trav17, Trav18, Trav19, Trav2, Trav21-dv12, Trav23, Trav3-4, Trav4-3, Trav4-4-dv10, Trav5-1, Trav5-4, Trav6-1, Trav6-2, Trav6-3, Trav6-4, Trav6-7-dv9, Trav6d-4, Trav7-1, Trav7-5, Trav7-6,
Trav7d-4, Trav7n-6, Trav8-1, Trav8d-2, Trav9-2, Trbc1, Trbc2, Trbj1-1, Trbj1-2, Trbj1-3, Trbj1-4, Trbj1-5, Trbj2-1, Trbj2-2, Trbj2-5, Trbj2-7, Trbv1, Trbv12-1, Trbv12-2, Trbv13-3, Trbv14, Trbv15, Trbv16, Trbv19, Trbv2,
Trbv20, Trbv23, Trbv26, Trbv3, Trbv30, Trbv31, Trbv5, Trdmt1, Trdv1, Trdv2-1, Trdv2-2, Trem1, Treml4, Trex1, Trf, Trgv1, Trgv4, Trgv6, Trgv7, Triap1, Trib1, Trib2, Trib3, Trim11, Trim12a,
Trim12c, Trim13, Trim14, Trim17, Trim2, Trim21, Trim23, Trim24, Trim25, Trim26, Trim27, Trim28, Trim3, Trim30a, Trim30b, Trim30d, Trim32, Trim34a, Trim35, Trim37, Trim39, Trim41, Trim44, Trim45, Trim46,
Trim56, Trim59, Trim6, Trim62, Trim65, Trim68, Trim69, Trim7, Trim71, Trim8, Trim80, Trim9, Trio, Triobp, Trip10, Trip11, Trip12, Trip13, Trip4, Trip6, Trir, Trit1, Trmo, Trmt1, Trmt10a,
Trmt10b, Trmt10c, Trmt11, Trmt112, Trmt13, Trmt1l, Trmt2a, Trmt2b, Trmt44, Trmt5, Trmt6, Trmt61a, Trmu, Trnau1ap, Trnt1, Tro, Troap, Trp53, Trp53bp1, Trp53bp2, Trp53i11, Trp53i13, Trp53inp1, Trp53inp2, Trp53rka,
Trp53rkb, Trpc4ap, Trpm1, Trpm7, Trpm8, Trps1, Trpt1, Trpv2, Trpv4, Trrap, Trub1, Trub2, Try5, Tsacc, Tsc1, Tsc2, Tsc22d1, Tsc22d2, Tsc22d3, Tsc22d4, Tsen15, Tsen2, Tsen34, Tsen54, Tsfm,
Tsg101, Tsga10, Tshb, Tshr, Tshz1, Tshz2, Tsn, Tsnax, Tsnaxip1, Tspan1, Tspan13, Tspan14, Tspan15, Tspan17, Tspan2, Tspan3, Tspan32, Tspan33, Tspan4, Tspan5, Tspan6, Tspan9, Tspo, Tspoap1, Tspyl1,
Tspyl2, Tspyl3, Tspyl4, Tsr1, Tsr2, Tsr3, Tssc4, Tssk6, Tst, Tstd2, Tstd3, Ttbk2, Ttc1, Ttc12, Ttc13, Ttc14, Ttc16, Ttc17, Ttc19, Ttc21a, Ttc21b, Ttc23, Ttc27, Ttc28, Ttc3,
Ttc32, Ttc33, Ttc34, Ttc38, Ttc39b, Ttc39d, Ttc4, Ttc41, Ttc5, Ttc7, Ttc8, Ttc9b, Ttc9c, Ttf1, Ttf2, Tti1, Tti2, Ttk, Ttl, Ttll1, Ttll11, Ttll12, Ttll13, Ttll4, Ttll5,
Ttll9, Ttn, Ttpal, Ttyh3, Tuba1a, Tuba1b, Tuba1c, Tuba4a, Tuba8, Tubb2a, Tubb2b, Tubb3, Tubb4b, Tubb5, Tubd1, Tube1, Tubg1, Tubg2, Tubgcp2, Tubgcp3, Tubgcp4, Tubgcp5, Tubgcp6, Tufm, Tulp3,
Tulp4, Tusc1, Tusc2, Tusc3, Tut1, Tut4, Tut7, Tvp23b, Twf1, Twf2, Twnk, Twsg1, Txk, Txlna, Txlnb, Txlng, Txn1, Txn2, Txndc11, Txndc12, Txndc15, Txndc16, Txndc17, Txndc5, Txndc9,
Txnip, Txnl1, Txnl4a, Txnl4b, Txnrd1, Txnrd2, Tyms, Tyro3, Tyrobp, Tysnd1, Tyw1, Tyw2, Tyw3, Tyw5, Tzmp1, U2af1, U2af1l4, U2af2, U2surp, Uaca, Uap1, Uap1l1, Uba1, Uba2, Uba3,
Uba5, Uba52, Uba6, Uba7, Ubac1, Ubac2, Ubald1, Ubald2, Ubap1, Ubap2, Ubap2l, Ubash3a, Ubb, Ubc, Ube2a, Ube2b, Ube2c, Ube2d1, Ube2d2a, Ube2d3, Ube2e1, Ube2e2, Ube2e3, Ube2f, Ube2g1,
Ube2g2, Ube2h, Ube2i, Ube2j1, Ube2j2, Ube2k, Ube2l3, Ube2l6, Ube2m, Ube2n, Ube2o, Ube2q1, Ube2q2, Ube2s, Ube2t, Ube2v1, Ube2v2, Ube2w, Ube2z, Ube3a, Ube3b, Ube3c, Ube3d, Ube4a, Ube4b,
Ubfd1, Ubiad1, Ubl3, Ubl4a, Ubl5, Ubl7, Ublcp1, Ubn2, Ubox5, Ubp1, Ubqln1, Ubqln2, Ubqln4, Ubr1, Ubr2, Ubr3, Ubr4, Ubr5, Ubr7, Ubtd1, Ubtd2, Ubxn1, Ubxn10, Ubxn11, Ubxn2a,
Ubxn2b, Ubxn4, Ubxn6, Ubxn7, Ubxn8, Uchl1, Uchl3, Uchl5, Uck1, Uck2, Uckl1, Ucp2, Uevld, Ufc1, Ufd1, Ufl1, Ufm1, Ufsp1, Ufsp2, Ugcg, Ugdh, Uggt1, Uggt2, Ugp2, Ugt1a6a,
Uhmk1, Uhrf1, Uhrf2, Uimc1, Ulbp1, Ulk1, Ulk2, Ulk3, Ulk4, Umad1, Umps, Unc119, Unc119b, Unc13a, Unc13b, Unc13d, Unc45a, Unc50, Unc5cl, Unc80, Unc93b1, Uncx, Ung, Unk, Unkl,
Upb1, Upf1, Upf2, Upf3a, Upf3b, Upk1b, Upp2, Uprt, Uqcc1, Uqcc2, Uqcc3, Uqcc4, Uqcc5, Uqcc6, Uqcr10, Uqcr11, Uqcrb, Uqcrc1, Uqcrc2, Uqcrfs1, Uqcrh, Uqcrq, Urad, Urb1, Urb2,
Urgcp, Uri1, Urm1, Urod, Uros, Usb1, Use1, Usf1, Usf2, Usf3, Ushbp1, Uso1, Usp1, Usp10, Usp11, Usp12, Usp14, Usp15, Usp16, Usp18, Usp19, Usp2, Usp20, Usp21, Usp22,
Usp24, Usp25, Usp27x, Usp28, Usp3, Usp30, Usp31, Usp32, Usp33, Usp34, Usp35, Usp36, Usp37, Usp38, Usp39, Usp4, Usp40, Usp42, Usp43, Usp44, Usp45, Usp46, Usp47, Usp48, Usp49,
Usp5, Usp53, Usp54, Usp6nl, Usp8, Usp9x, Uspl1, Utp11, Utp14a, Utp14b, Utp15, Utp18, Utp20, Utp23, Utp25, Utp3, Utp4, Utp6, Uty, Uvrag, Uvssa, Uxs1, Uxt, Vac14, Vamp1,
Vamp2, Vamp3, Vamp4, Vamp5, Vamp8, Vangl2, Vapa, Vapb, Vars1, Vars2, Vasp, Vat1, Vav1, Vav2, Vbp1, Vcf1, Vcl, Vcp, Vcpip1, Vcpkmt, Vdac1, Vdac2, Vdac3, Vdr, Vegfa,
Vegfb, Vezf1, Vezt, Vgf, Vgll1, Vgll4, Vhl, Vim, Vipas39, Vipr1, Vipr2, Virma, Vkorc1, Vkorc1l1, Vma12, Vma21, Vma22, Vmac, Vmn1r1, Vmn1r233, Vmn1r35, Vmn1r4, Vmn1r8, Vmn2r66, Vmn2r92,
Vmp1, Vopp1, Vpreb1a, Vps11, Vps13a, Vps13b, Vps13c, Vps13d, Vps16, Vps18, Vps25, Vps26a, Vps26b, Vps26c, Vps28, Vps29, Vps33a, Vps33b, Vps35, Vps35l, Vps36, Vps37a, Vps37b, Vps37d, Vps39,
Vps41, Vps45, Vps4a, Vps4b, Vps50, Vps51, Vps52, Vps53, Vps54, Vps72, Vps8, Vps9d1, Vrk1, Vrk2, Vrk3, Vsir, Vta1, Vti1a, Vti1b, Vwa1, Vwa3b, Vwa5a, Vwa8, Vwf, Wac,
Wapl, Wars1, Wars2, Was, Wasf1, Wasf2, Washc1, Washc2, Washc3, Washc4, Washc5, Wasl, Wbp1, Wbp11, Wbp1l, Wbp2, Wbp4, Wdcp, Wdfy1, Wdfy2, Wdfy3, Wdfy4, Wdhd1, Wdpcp, Wdr1,
Wdr11, Wdr12, Wdr13, Wdr18, Wdr19, Wdr24, Wdr25, Wdr26, Wdr3, Wdr31, Wdr33, Wdr35, Wdr36, Wdr37, Wdr38, Wdr4, Wdr41, Wdr43, Wdr44, Wdr45, Wdr45b, Wdr46, Wdr47, Wdr48, Wdr49,
Wdr5, Wdr53, Wdr55, Wdr59, Wdr5b, Wdr6, Wdr62, Wdr7, Wdr70, Wdr73, Wdr74, Wdr75, Wdr76, Wdr77, Wdr81, Wdr82, Wdr83, Wdr83os, Wdr89, Wdr90, Wdr91, Wdr93, Wdsub1, Wdtc1, Wee1,
Wfdc17, Wfdc3, Wfikkn2, Wfs1, Whamm, Whr1, Whrn, Wif1, Wipf1, Wipf2, Wipf3, Wipi1, Wipi2, Wiz, Wls, Wnk1, Wnk2, Wnk3, Wnt10a, Wnt10b, Wnt2b, Wnt5b, Wrap53, Wrap73, Wrn,
Wrnip1, Wsb1, Wsb2, Wscd1, Wtap, Wwc2, Wwox, Wwp1, Wwp2, Xab2, Xaf1, Xbp1, Xiap, Xk, Xkr5, Xkr6, Xkr8, Xkrx, Xlr4a, Xlr4b, Xndc1, Xntrpc, Xpa, Xpc, Xpnpep1,
Xpnpep2, Xpnpep3, Xpo1, Xpo4, Xpo5, Xpo6, Xpo7, Xpot, Xpr1, Xrcc1, Xrcc2, Xrcc3, Xrcc4, Xrcc5, Xrcc6, Xrn1, Xrn2, Xrra1, Xtbd1, Xxylt1, Xylb, Xylt1, Xylt2, Yae1d1, Yaf2,
Yap1, Yars1, Yars2, Ybey, Ybx1, Ybx3, Ydjc, Yeats2, Yes1, Yif1a, Yif1b, Yipf1, Yipf2, Yipf3, Yipf4, Yipf5, Yipf6, Yjefn3, Yju2, Yju2b, Ykt6, Ylpm1, Yme1l1, Yod1, Ypel1,
Ypel2, Ypel3, Ypel4, Ypel5, Yrdc, Ythdc1, Ythdf1, Ythdf2, Ythdf3, Ywhab, Ywhae, Ywhag, Ywhah, Ywhaq, Ywhaz, Yy1, Yy2, Zap70, Zbbx, Zbed3, Zbed4, Zbed6, Zbp1, Zbtb1, Zbtb10,
Zbtb11, Zbtb12, Zbtb14, Zbtb17, Zbtb18, Zbtb2, Zbtb20, Zbtb21, Zbtb22, Zbtb24, Zbtb25, Zbtb26, Zbtb3, Zbtb33, Zbtb34, Zbtb35, Zbtb37, Zbtb38, Zbtb39, Zbtb4, Zbtb40, Zbtb41, Zbtb43, Zbtb44, Zbtb45,
Zbtb48, Zbtb49, Zbtb5, Zbtb6, Zbtb7a, Zbtb7b, Zbtb8os, Zbtb9, Zc3h10, Zc3h11a, Zc3h12a, Zc3h12b, Zc3h12d, Zc3h13, Zc3h14, Zc3h15, Zc3h18, Zc3h3, Zc3h4, Zc3h6, Zc3h7a, Zc3h8, Zc3hav1, Zc3hav1l, Zc3hc1,
Zc4h2, Zcchc10, Zcchc12, Zcchc14, Zcchc17, Zcchc18, Zcchc2, Zcchc24, Zcchc3, Zcchc4, Zcchc7, Zcchc8, Zcchc9, Zcrb1, Zcwpw1, Zdhhc12, Zdhhc14, Zdhhc15, Zdhhc16, Zdhhc17, Zdhhc18, Zdhhc2, Zdhhc20, Zdhhc21, Zdhhc23,
Zdhhc24, Zdhhc3, Zdhhc4, Zdhhc5, Zdhhc6, Zdhhc7, Zdhhc8, Zdhhc9, Zeb1, Zeb2, Zer1, Zfand1, Zfand2a, Zfand2b, Zfand3, Zfand4, Zfand5, Zfand6, Zfas1, Zfat, Zfc3h1, Zfhx2, Zfhx3, Zfp1, Zfp1003,
Zfp1004, Zfp1006, Zfp1007, Zfp1008, Zfp101, Zfp106, Zfp11, Zfp110, Zfp113, Zfp119a, Zfp119b, Zfp12, Zfp120, Zfp128, Zfp13, Zfp141, Zfp142, Zfp143, Zfp146, Zfp148, Zfp157, Zfp160, Zfp169, Zfp174, Zfp180,
Zfp182, Zfp184, Zfp185, Zfp189, Zfp2, Zfp207, Zfp212, Zfp213, Zfp217, Zfp219, Zfp229, Zfp235, Zfp236, Zfp239, Zfp24, Zfp248, Zfp251, Zfp26, Zfp260, Zfp263, Zfp266, Zfp267, Zfp268, Zfp27, Zfp275,
Zfp276, Zfp277, Zfp28, Zfp280b, Zfp280c, Zfp280d, Zfp281, Zfp282, Zfp286, Zfp292, Zfp296, Zfp3, Zfp30, Zfp300, Zfp316, Zfp318, Zfp319, Zfp322a, Zfp324, Zfp326, Zfp329, Zfp335, Zfp341, Zfp345, Zfp346,
Zfp35, Zfp354c, Zfp36, Zfp362, Zfp365, Zfp367, Zfp369, Zfp36l1, Zfp36l2, Zfp382, Zfp383, Zfp384, Zfp385a, Zfp385c, Zfp386, Zfp39, Zfp395, Zfp397, Zfp398, Zfp40, Zfp407, Zfp408, Zfp41, Zfp410, Zfp414,
Zfp418, Zfp420, Zfp422, Zfp426, Zfp429, Zfp438, Zfp444, Zfp446, Zfp449, Zfp451, Zfp455, Zfp456, Zfp457, Zfp458, Zfp459, Zfp46, Zfp467, Zfp472, Zfp473, Zfp493, Zfp507, Zfp51, Zfp511, Zfp512, Zfp512b,
Zfp513, Zfp516, Zfp518a, Zfp518b, Zfp521, Zfp523, Zfp524, Zfp526, Zfp54, Zfp541, Zfp551, Zfp553, Zfp558, Zfp560, Zfp563, Zfp566, Zfp568, Zfp574, Zfp579, Zfp58, Zfp580, Zfp583, Zfp592, Zfp593, Zfp595,
Zfp597, Zfp598, Zfp599, Zfp60, Zfp605, Zfp606, Zfp607b, Zfp608, Zfp609, Zfp61, Zfp612, Zfp617, Zfp618, Zfp619, Zfp62, Zfp622, Zfp623, Zfp628, Zfp629, Zfp637, Zfp638, Zfp639, Zfp64, Zfp644, Zfp646,
Zfp65, Zfp652, Zfp653, Zfp655, Zfp658, Zfp661, Zfp663, Zfp664, Zfp667, Zfp668, Zfp672, Zfp677, Zfp68, Zfp683, Zfp687, Zfp688, Zfp689, Zfp69, Zfp691, Zfp692, Zfp696, Zfp7, Zfp703, Zfp704, Zfp706,
Zfp707, Zfp708, Zfp709, Zfp710, Zfp712, Zfp715, Zfp719, Zfp729a, Zfp729b, Zfp738, Zfp74, Zfp740, Zfp746, Zfp747, Zfp747l1, Zfp748, Zfp758, Zfp759, Zfp760, Zfp763, Zfp764, Zfp764l1, Zfp768, Zfp770, Zfp771,
Zfp777, Zfp784, Zfp786, Zfp787, Zfp788, Zfp790, Zfp791, Zfp799, Zfp800, Zfp804a, Zfp808, Zfp809, Zfp81, Zfp810, Zfp819, Zfp82, Zfp821, Zfp825, Zfp827, Zfp830, Zfp839, Zfp84, Zfp846, Zfp85, Zfp850,
Zfp865, Zfp866, Zfp868, Zfp87, Zfp871, Zfp874a, Zfp874b, Zfp882, Zfp90, Zfp91, Zfp93, Zfp932, Zfp933, Zfp935, Zfp938, Zfp94, Zfp940, Zfp942, Zfp943, Zfp944, Zfp945, Zfp946, Zfp948, Zfp949, Zfp950,
Zfp951, Zfp952, Zfp953, Zfp954, Zfp956, Zfp958, Zfp959, Zfp961, Zfp971, Zfp972, Zfp974, Zfp984, Zfp994, Zfp995, Zfpl1, Zfpm1, Zfr, Zfr2, Zfx, Zfyve1, Zfyve16, Zfyve19, Zfyve21, Zfyve26, Zfyve27,
Zfyve28, Zgpat, Zgrf1, Zhx1, Zhx2, Zhx3, Zic3, Zik1, Zkscan1, Zkscan14, Zkscan16, Zkscan17, Zkscan3, Zkscan4, Zkscan5, Zkscan6, Zkscan8, Zmat1, Zmat2, Zmat3, Zmat5, Zmiz1, Zmiz2, Zmpste24, Zmym1,
Zmym2, Zmym3, Zmym4, Zmym5, Zmym6, Zmynd10, Zmynd11, Zmynd12, Zmynd19, Zmynd8, Znfx1, Zng1, Znhit1, Znhit2, Znhit3, Znhit6, Znrd2, Znrf1, Znrf2, Znrf3, Zp1, Zp3r, Zpbp2, Zpr1, Zranb1,
Zranb2, Zranb3, Zrsr2, Zrsr2-ps1, Zscan10, Zscan12, Zscan2, Zscan20, Zscan21, Zscan22, Zscan25, Zscan26, Zscan29, Zswim1, Zswim2, Zswim3, Zswim4, Zswim5, Zswim6, Zswim8, Zswim9, Zup1, Zw10, Zwilch, Zwint,
Zxdc, Zyg11b, Zyx, Zzef1, Zzz3
